Larsen-like syndrome, B3GAT3 type
Homo sapiens, GenCC gene-disease validity submissions

Identifier: MONDO:0009511

Genes (1):
- B3GAT3 (beta-1,3-glucuronyltransferase 3): moderate (autosomal recessive, Ambry Genetics); strong (autosomal recessive, Labcorp Genetics (formerly Invitae)) PMID:245816 PMID:495764; supportive (autosomal recessive, Orphanet) PMID:21763480; strong (autosomal recessive, G2P) PMID:21763480 PMID:25893793; 1 more
